Organism: Homo sapiens
Source: Enrichr library lncHUB lncRNA Co-Expression
Set type: genes whose expression correlates most with the named gene across public RNA-seq samples
Resource: https://amp.pharm.mssm.edu/lnchub/

Genes (100):
ADGRB3, ADGRL3, AMER2, APBA2, APC, APC2, ASTN1, ATAT1, ATP6V1G2, B3GAT1, BAALC, C2orf80, CACNG7, CADM2, CASTOR3P, CDH10, CLASP2, CLIP3, CRMP1, CTNND2, DCLK2, DNAJC18, DNER, DPF1, DTNA,
ELAVL3, FAM131B, FEZ1, FMN2, FXYD6, GDI1, GFAP, GPM6A, GPM6B, GRIA3, GRID2, KIF1B, LRRTM3, LSAMP, MAP2, MIR9-1HG, NAP1L3, NCAM1, NIM1K, NLGN3, NOVA1, NOVA2, NRXN1, NRXN2, NTRK3,
PCDHGA1, PCDHGA10, PCDHGA11, PCDHGA12, PCDHGA2, PCDHGA3, PCDHGA4, PCDHGA5, PCDHGA6, PCDHGA7, PCDHGA8, PCDHGA9, PCDHGB1, PCDHGB2, PCDHGB3, PCDHGB4, PCDHGB5, PCDHGB6, PCDHGB7, PCDHGC3, PCDHGC4, PCDHGC5, PCYT1B, PDZD4, PEA15,
PNMA8C, PPP2R2B, PURG, QKI, RFTN2, RTN1, RUFY3, SCD5, SEPTIN3, SHISA7, SLAIN1, SLC1A3, SLC35F1, SLITRK2, SNN, SNTG1, STMN4, SYT11, TMOD2, TRIM9, TSPAN7, TUBA1A, TUBB2A, TUBB2B, VXN

Gene list: LINC02144
